Organism: Homo sapiens
Source: Enrichr library Rummagene kinases
Set type: gene sets mined from supplementary tables of open-access papers
Resource: https://rummagene.com/

Genes (124):
PTPN5 DUSP1 CASP3 MAP2K7 RPS6KA5 MAP3K12 LAMTOR3 RAP1BL IKBKB GADD45G NTRK2 CHUK RAC1 MAP3K2 TAOK1 FLNA PTPRR RRAS2 DUSP6 ECSIT ERBB3 MAPK13 RPS6KA3 FGFR1 MKNK1
MAP2K2 MAPK3 NTRK1 CACNG4 RPS6KA4 NFKB2 PAK2 FLT3 MAP2K5 STMN1 FLNC FOS MAP2K3 MAP3K14 RAPGEF2 AREG EPHA2 MAPK8 FLNB MKNK2 MAP3K4 MAPK8IP3 IGF1R DAXX MEF2C
CACNB3 AKT1 TP53 PLA2G4C NRAS PLA2G4A FGFR2 GADD45A RRAS MET MAPKAPK2 MAP3K11 NF1 MAP4K4 PAK1 EGFR MAP2K6 FLT1 EGF MAPK11 CACNA1G HSPA2 CDC42 PRKCA MAPKAPK5
MAP3K7 CACNB1 RPS6KA2 NFKB1 MAP4K2 HSPA8 RASGRP1 MAPK10 RAP1A RAF1 IKBKG FLT4 BRAF RASGRP2 HSPA1B MAPK14 TAOK3 ATF2 ATF4 RPS6KA1 TAB2 MAPK7 TGFBR1 STK3 RAP1B
MAP4K1 ERBB2 HRAS PDGFRA IRAK1 GRB2 TAOK2 FGFR4 TGFBR2 RELA DUSP16 TRAF6 IL1RAP MAP3K20 PRKACA CACNA1A KRAS MAPKAPK3 GNA12 TRADD AKT2 MAP2K1 RASA1 HSPA1A

Gene list: PMC7657020-mmc5.xlsx-MAPK Signaling pathway-MAPK1 MAPK1
Study: PMC7657020
